Organism: Mus musculus (genes given as human orthologs)
Source: Harmonizome dataset Allen Brain Atlas Adult Mouse Brain Tissue Gene Expression Profiles
Set type: tissue
Association: gene-tissue associations by differential expression of gene across tissues
Measurement: gene expression by in situ hybridization

High expression (310):
ADGRF4, TCERG1, TRIQK, PLEC, IL17A, INO80, TNFAIP3, INSYN2A, CUZD1, MRPL52, GPR152, RBM41, SLC1A7, PEX5, ODAPH, SSTR1, RUFY1, WDPCP, SLC22A24, SNIP1, CD300LF, SMC5, TRIM26, B4GALT2, PPIF,
TRIB2, NPAS4, UNC13D, MRO, IL2RG, KPRP, GPRASP1, PPWD1, LHX6, MMS22L, FSTL5, MRPL27, FGA, PRSS46P, DEUP1, CFAP96, TMEM120B, HOXB1, ARMH1, PIAS4, MRGPRX2, CHMP4C, EEFSEC, EIF4ENIF1, CCDC25,
ZWINT, ALOX5, NELFB, PNMT, GARIN1B, CYP3A7, EYA2, ELFN1, UMODL1, MYH11, RMND1, PIGM, DISC1, PBLD, ZC3H10, RAB3B, GATA3, ZSWIM1, RBM6, CYP27B1, GFOD2, TMEM128, ROR2, GPR162, AURKB,
VEGFC, ILKAP, HIGD1C, TMEM213, MYH4, RSPH4A, PRR15L, NUAK1, UVSSA, IL31RA, ANKRD40, SLC25A26, MYO1G, MAGEB18, SSBP2, LENEP, LPIN3, OPN1SW, OTUD6A, GPR119, TMEM52, SLCO4C1, SLITRK4, ENGASE, ANKMY2,
EIF4G1, CPA3, LSMEM1, SLC25A53, PAX1, ARMC7, SCN5A, FCER2, SEPTIN14, BORCS6, BROX, HES2, LRRC25, MCM4, EGLN2, TCEAL9, CLDN8, EPS8L1, TACR1, HPDL, SIM1, MAGI3, SMAGP, GADD45B, MYF6,
AP3D1, CEP250, POLR2B, FBXO43, PARP4, CENPE, RCC1L, PUM1, SLC22A1, ERBB4, RSPH14, CDC37, DSE, CMTM7, DHX30, CDKL4, CARM1, YIPF4, TPRG1, MEGF10, ANGEL1, IFT56, HINFP, SRD5A2, PDGFRL,
SPPL3, GALNT11, STAR, MTERF1, PGM5, EXOC7, CEND1, PSMB10, ZBTB34, RAD54L2, PFAS, AK1, HOXC10, PIR, EPHA5, SYTL1, CCNE1, ZNF483, NPY2R, PLEKHA1, PROC, IL1B, OTOF, UGT2B10, HYAL3,
DLG5, PATJ, LCK, PABPC1L, TOMM6, ILF2, ANTXR2, LYSMD3, HNF1B, TAP2, KRT24, ELMO1, TRAPPC2L, TMEFF2, TMEM45A, EIF2B2, E2F2, PFN3, PCDH11X, ACY1, CRK, ADRA1A, TDRD3, SCLY, CCDC122,
PRR12, NCAM2, FLOT1, TEKT3, ERN2, PES1, AIMP2, WNT5A, RAD51AP1, CNNM3, AIFM1, VWC2, ARL13B, FAHD1, ZC3H11D, NRXN1, SLC25A32, MFNG, MYLIP, IFNA4, ATP11B, WDR19, SPATC1, MBTPS2, PTPN20,
COMMD5, CFAP206, CHD5, KRT27, ZGPAT, ZFP42, PIWIL1, CCRL2, SLC31A2, TEP1, EFHC1, ALDH3B1, KLF12, EEF1G, MYL6B, ANKRD34A, STAMBP, ALDH3A2, BCL7C, PGLYRP3, SERPINA1, TCP11X2, UCP2, TRNT1, BIRC7,
LCMT1, SPIN1, TNF, C3orf38, COPS8, F2RL1, MARVELD2, CGAS, NR1I3, OCM, KDM4B, UBE2H, MAPK8IP2, IGFALS, SGMS2, RNF167, FAM241B, GBX1, PWWP3B, PTF1A, VRK2, RPL21, ARHGAP45, EHF, RNPEPL1,
GNPAT, PABPN1L, ERH, KLHL5, MN1, PBX3, NEGR1, OBP2B, TMEM179, MRPL44, GTF2H1, PSME1, C16orf95, ATP6V0D2, DPAGT1, SGCE, MRI1, SLAIN1, OMA1, LYG1, GDF1, TCL1A, ZNF354A, AURKC, TMEM120A,
FLVCR2, IKZF2, BCL9L, RUNX1T1, HNF4G, RBP3, SLC44A4, VPS16, LAMB3, WNT11

Low expression (470):
SLC22A15, KRT6B, ETFB, GGA3, KLHL34, RTTN, NBEAL2, CFAP97, MSS51, SLC2A2, PLA2G4F, PGC, DNAH8, MSX1, SNRNP35, B3GALNT2, IL11RA, DPM2, DYTN, CFAP58, TMEM266, TMEM74, TRIM6-TRIM34, ADGRD1, POLD4,
PAFAH1B3, FUT4, SLC7A13, LRRC71, SEPTIN2, SRD5A3, PRDM6, ICMT, RIN3, C12orf71, PLA2G1B, CLDN22, MATN3, SYT5, CIB3, IBA57, KCNK7, A4GALT, XRN1, EHMT1, PUS7L, NPRL3, OR6K2, CENPU, SPEM2,
KCP, ABT1, PIN1, LRIF1, MED18, HP, PCGF3, ARID5A, OSTN, CASP9, PSMC2, ABHD14A, S100A4, USP50, TBC1D8B, STAG2, TEKTL1, CCDC38, PARPBP, PRORP, OR51T1, MTRFR, HUS1B, HEXIM2, PHYKPL,
TSLIG3B, NIPAL1, BBS1, TYW5, NTRK3, ZBTB40, UBE3C, EXOSC1, XPC, HAS2, C11orf97, MRPL34, GPBP1L1, PUSL1, GPX2, DAND5, KAT5, RGS19, STK38L, MTUS2, PRKRA, SLC28A1, YDJC, CFAP43, SEMA4A,
EYA4, PDP2, NINJ2, CEL, TTC36, BRDT, MYB, HDX, CPD, TBX3, FBXW8, RHOF, PHF5A, AGO3, FOXC1, EIF1B, RALGAPA1, HAUS2, DBX1, BYSL, POLA1, KCNMB1, MCCC1, ARSJ, SKIC3,
PTPRM, PUDP, RD3, MOCS3, RFX7, SGO2, EIF3K, MKKS, HAO2, AIFM3, IL36A, HDHD3, CAMSAP1, PCID2, GTF2A1, BCLAF3, MGAT4B, MED19, MARS2, FAM170A, CASP8AP2, SALL3, ZSWIM5, ZNF519, TNKS2,
PSMA5, SLC16A5, TRPM5, FAM169A, CASQ1, TP53BP2, ZNF707, ZNF266, TSGA10, AP5B1, WNT7B, IAH1, WNT6, TRMT44, GATAD2A, TLR5, IL17RE, AK4, CRKL, SLC5A8, VANGL1, GALC, TMEM71, NAALADL1, IGSF23,
MTHFD1, CABP4, SNN, LIG3, ZDHHC16, SNX17, OR2B11, UTP3, RHPN1, LOC102723899, RPS6KA1, CFAP221, SMARCD2, KLHL27, OR52B4, UBASH3A, XRRA1, WDTC1, ACAT2, RWDD3, SLC11A1, PPP3CC, LILRB3, TVP23B, PNLIPRP1,
RUVBL2, KLHL38, SEMA7A, CCNL1, MAPK15, PLXDC1, ZFC3H1, CNN3, VEPH1, MBD2, STK36, SSH1, ENPEP, GLTPD2, OVCH2, DHRS9, XCR1, KLRB1, SOWAHB, ZNF354B, PJVK, ASB5, ZNF704, CYP39A1, TBCD,
MORN1, SPATC1L, COX4I2, CCDC28B, ABCG8, DHDDS, NDUFAF7, SEC24A, MBD4, SGPL1, RTRAF, SCGB1A1, RBAK, RGS6, FNIP2, METTL5, ADGRV1, RABGAP1, ZFP1, GFRAL, PIKFYVE, BEST1, C11orf86, ARHGEF17, ITGAD,
ZBTB4, MVP, DNAH6, KIFC3, PSME3, TGIF2, SLC22A4, FSIP2, ZNF652, LSM14B, ZNF383, MYSM1, KRT84, TAS2R1, TMEM245, UQCR11, LGALS3, PID1, REG1B, LLGL1, PAK1IP1, DNASE1L1, C4orf17, AMN, ZW10,
AVPR2, RAB33B, BLOC1S6, SARM1, SYCE1, RINL, SEC11A, ANKLE1, TMEM232, C10orf88, JRKL, TC2N, ABCA6, NIPSNAP1, SLC15A3, ZNF407, POPDC1, TCF19, PIDD1, TGS1, KCNJ8, DFFB, SLC16A9, ITPRID1, TERF2,
HOXD4, FRY, CDK5RAP2, PHF8, SCGN, ATRX, FFAR3, SP1, EPG5, UGCG, SNX9, TMPRSS11E, PAQR8, METTL1, NAALADL2, SLC1A2, VPS13A, ZNF395, DDIT3, ADAMTS12, CEP295NL, PSMF1, VGLL1, GFOD1, SPEF1,
IL15RA, DOCK5, STOX1, LIMD1, ZNF469, FBXO11, IFT172, ZNF260, CLYBL, NDUFAF2, FGF17, NKAIN3, SLC2A8, TMEM41A, COG7, CXXC1, CDCA4, LVRN, ZSWIM7, TONSL, MGME1, UBQLN3, APCS, CYTH1, TBX22,
FAM161B, COL4A6, ZNF277, MTHFD2L, HORMAD1, NOD2, TMEM43, QRICH2, WASHC4, TMED3, MAPKAPK3, IL17F, WFIKKN1, CD55, MAPK13, NHERF1, LOC100506944, DCUN1D1, NMRAL1, PEX26, OIT3, USP35, ASB14, LSP1, CCND3,
YIF1B, CIMIP2B, PHLPP1, PRPSAP1, AGBL1, ASCC1, EPCIP, ITPKB, ITFG2, HIPK1, ZNF526, CMTM2, ANKRD9, IFT81, MAP3K2, RDH16, PALMD, CNST, ABHD10, E2F4, ROS1, DGUOK, INTS11, TUBE1, PANK4,
SPRR1A, ARL14EP, C22orf23, RAB3D, SPTSSB, PCDHA2, RIBC2, MYRFL, PRR18, ZCCHC2, UBR1, CNDP1, TIPARP, PRODH2, PHIP, UBXN11, FMNL3, CASP14, CTLA4, BOLA1, CHFR, YWHAE, TLR1, TMC3, CHCHD4,
DNAAF3, PKN3, LTC4S, RHOJ, ASAP2, OR51B6, C16orf86, CLEC5A, UTP14A, BACH2, TNFRSF10A, SSNA1, MCOLN1, TSPAN11, CDADC1, CCDC90B, INTU, PDE8A, HECW2, UBE2E1, KCNJ11, MARCHF11, OVCA2, C8orf76, DOCK7,
DDX19A, CLDN1, BCAR1, STARD5, DAO, TYMP, SLC35F4, VPS35L, ZCCHC3, GZMK, MXD1, WNT8B, MRPS11, GPR179, SLC20A1, ST6GALNAC3, AARD, AADACL4, NUP133, LRRK1

Gene set: Anterior amygdalar area
